Organism: Caenorhabditis elegans
Source: WormBase phenotype annotations

Genes whose perturbation gives this phenotype (17):
- aex-2 (G-protein coupled receptor aex-2): (allele) WB:WBVar00242453
- aex-3 (MAP kinase-activating death domain protein): (allele) WBPaper00001709
- egl-2 (Potassium voltage-gated channel protein eag): (allele) WB:WBVar00089679
- egl-23 (Potassium channel domain-containing protein): (allele) WB:WBVar00089621
- egl-36 (Potassium voltage-gated channel protein egl-36): (allele) WB:WBVar00089711
- exp-2 (BTB domain-containing protein): (allele) WB:WBVar00242463
- exp-3: (allele) WB:WBVar00090450
- F58E10.8: (allele) WBPaper00040694
- kin-1 (cAMP-dependent protein kinase catalytic subunit): (allele) WBPaper00044263
- mau-7: (allele) WB:WBVar00241255
- mau-8 (Phosducin domain-containing protein): (allele) WB:WBVar00241256
- nlp-40 (Peptide P4): (allele) WBPaper00042242
- pbo-4 (Na(+)/H(+) exchanger protein 7): (allele) WBPaper00031426
- ric-7 (CRAL-TRIO domain-containing protein;DUF1336 domain-containing protein;uncharacterized protein): (allele) WBPaper00040694
- unc-25 (Glutamate decarboxylase;Glutamate decarboxylase 1): (allele) WB:WBVar00143000
- unc-26 (Synaptojanin): (allele) WB:WBVar00143035
- ZK909.7 (ncRNA): (allele) WBPaper00044263

Further genes annotated to more specific terms (7):
- C50H2.9
- flr-1 (amiloride-sensitive sodium channel family protein)
- flr-3
- flr-4 (Serine/threonine-protein kinase flr-4)
- fshr-1 (G-protein coupled receptors family 1 profile domain-containing protein)
- tax-6 (Serine/threonine-protein phosphatase 2B catalytic subunit)
- unc-75 (RRM domain-containing protein)

Phenotype: expulsion defective
Animals exhibit defects in the expulsion of gut contents. In C. elegans, this refers to the final step of the defecation cycle in which the intestinal muscle and anal depressor contractions further pressurize intestinal contents and open the anus to permit expulsion.
Identifier: WBPhenotype:0000996
Parent terms: is a expulsion variant
Child terms with annotated genes: expulsion infrequent (8)
